# GDP-Man:Man(2)GlcNAc(2)-PP-Dol alpha-1,6-mannosyltransferase activity

Organism: Bos taurus
Source: Gene Ontology annotations
Aspect: molecular function
Evidence codes: IEA electronic annotation

Catalysis of the reaction: an alpha-D-Man-(1->3)-beta-D-Man-(1->4)-beta-D-GlcNAc-(1->4)-alpha-D-GlcNAc-diphospho-di-trans,poly-cis-dolichol + GDP-alpha-D-mannose = an alpha-D-Man-(1->3)-[alpha-D-Man-(1->6)]-beta-D-Man-(1->4)-beta-D-GlcNAc-(1->4)-alpha-D-GlcNAc-diphospho-di-trans,poly-cis-dolichol + GDP + H+.

Genes annotated directly (1):
- ALG2 (ALG2 alpha-1,3/1,6-mannosyltransferase): enables, IEA

Identifier: GO:0102704
Parent terms: is a alpha-1,6-mannosyltransferase activity; is a GlcNAc(2)-PP-Dol mannosyltransferase activity
